GO term: 3alpha,7alpha,12alpha-trihydroxy-5beta-cholestanoyl-CoA 24-hydroxylase activity
Species: Mus musculus
Database: Gene Ontology annotations
Description: Catalysis of the reaction: (25R)-3alpha,7alpha,12alpha-trihydroxy-5beta-cholestan-26-oyl-CoA + H2O + acceptor = (24R,25R)-3alpha,7alpha,12alpha,24-tetrahydroxy-5beta-cholestan-26-oyl-CoA + reduced acceptor.
Identifier: GO:0033791
Parent terms: is a oxidoreductase activity, acting on CH or CH2 groups
Aspect: molecular function
Evidence codes: IBA biological aspect of ancestor; IEA electronic annotation; ISO sequence orthology; ISS sequence or structural similarity

Genes annotated directly (1):
- Acox2 (acyl-Coenzyme A oxidase 2, branched chain): enables, ISS; IBA; ISO; IEA
